Organism: Mus musculus
Source: miEAA, miRBase Seed family mature

microRNAs (1):
mmu-miR-706

microRNA set: GAGAAAC
